astral microtubule organization
Caenorhabditis elegans, Gene Ontology annotations

A process that is carried out at the cellular level which results in the assembly, arrangement of constituent parts, or disassembly of astral microtubules, any of the spindle microtubules that radiate in all directions from the spindle poles.

Identifier: GO:0030953
Synonyms: astral microtubule organisation
Parent terms: is a spindle organization; is a cytoplasmic microtubule organization
Aspect: biological process
Evidence codes: IEA electronic annotation; IGI genetic interaction; IMP mutant phenotype

Genes annotated directly (10):
- atx-2 (Ataxin-2 homolog;Sm domain-containing protein): involved in, IGI with klp-7 PMID:27689799; IMP PMID:27689799
- cls-1 (Protein CLASP-1): involved in, IGI with cls-2 PMID:22613359; IEA
- cls-2 (Protein CLASP-2;TOG domain-containing protein): involved in, IGI with cls-3 PMID:22613359; IGI with cls-1 PMID:22613359; IMP PMID:22613359; IEA
- cls-3 (Protein CLASP-3): involved in, IGI with cls-2 PMID:22613359; IEA
- dcn-1 (Defective in cullin neddylation protein 1): involved in, IMP PMID:15988528
- klp-7 (Kinesin-like protein): involved in, IGI with UniProtKB:G5ED29 PMID:27689799
- knl-1 (Outer kinetochore KNL1 complex subunit knl-1): involved in, IMP PMID:15767665
- let-711 (CCR4-NOT transcription complex subunit let-711): involved in, IMP PMID:16971515
- tac-1 (Transforming acid coiled-coil-containing protein 1): involved in, IMP PMID:12956950
- tpxl-1 (TPX2 domain-containing protein): involved in, IMP PMID:16054030
